# regulation of exit from mitosis

Organism: Candida tropicalis MYA-3404
Source: Gene Ontology annotations
Aspect: biological process
Evidence codes: IEA electronic annotation

Any process involved in the progression from anaphase/telophase to G1 that is associated with a conversion from high to low mitotic CDK activity.

Genes annotated directly (3):
- CDC14 (phosphoprotein phosphatase): acts upstream of or within, IEA
- CDH1 (Cdh1p): acts upstream of or within, IEA
- DBF2 (serine/threonine-protein kinase): acts upstream of or within, IEA

Identifier: GO:0007096
Parent terms: is a regulation of mitotic cell cycle phase transition
Regulates: regulates exit from mitosis
